Organism: Canis lupus familiaris
Source: Gene Ontology annotations
Aspect: biological process
Evidence codes: IEA electronic annotation; ISS sequence or structural similarity

Genes annotated directly (1):
- LEP (leptin): involved in, IEA; ISS

Genes annotated directly: involved in, IEA (5):
APPL2, CERS1, GRB10, GSK3A, PID1

GO term: negative regulation of D-glucose import across plasma membrane
Any process that stops, prevents, or reduces the frequency, rate or extent of the import of the hexose monosaccharide glucose into a cell.
Identifier: GO:0046325
Synonyms: down regulation of glucose import; down-regulation of glucose import; downregulation of glucose import; negative regulation of glucose import; negative regulation of glucose uptake
Parent terms: is a negative regulation of D-glucose transmembrane transport; is a regulation of D-glucose import across plasma membrane
Regulates: negatively regulates D-glucose import across plasma membrane
